# juvenile myoclonic epilepsy 10

Organism: Xenopus laevis
Source: Alliance of Genome Resources disease annotations
Evidence codes: IEA electronic annotation

A juvenile myoclonic epilepsy that has material basis in heterozygous mutation in ICK on chromosome 6p12.1.

Associated genes (1):
- cilk1.L (ciliogenesis associated kinase 1 L homeolog): implicated via orthology, IEA based on CILK1 (Hsa)

Identifier: DOID:0111325
Synonyms: EJM10
Parent terms: is a juvenile myoclonic epilepsy
